# SLC7A6

Organism: Homo sapiens
Source: miEAA, miRTarBase mature

microRNAs (5):
hsa-miR-375-3p hsa-miR-30a-3p hsa-miR-125b-5p hsa-miR-98-5p hsa-miR-193b-3p
